Transcription factor: SLC2A4RG (SLC2A4 regulator)
Species: Homo sapiens
Database: TFLink, small-scale evidence

Targets (1):
- SLC2A4 (solute carrier family 2 member 4): inferred by curator [TRRUST]; PMID 14630949, 29087512
